Disease: mitochondrial complex IV deficiency nuclear type 21
Species: Rattus norvegicus
Database: Rat Genome Database disease ontology annotations
Description: A COX deficiency, benign infantile mitochondrial myopathy that has material basis in homozygous mutation in the NDUFA4 gene on chromosome 7p21.3.
Identifier: DOID:0070506
Synonyms: MC4DN21; NDUFA4-RELATED CONDITION
Parent terms: is a autosomal recessive disease; is a COX deficiency, benign infantile mitochondrial myopathy
Evidence codes: ISO sequence orthology

Genes annotated directly (1):
- Coxfa4 (cytochrome c oxidase associated subunit FA4): ISO from OMIM; ISO from ClinVar PMID:25741868
